Organism: Canis lupus familiaris
Source: Gene Ontology annotations
Aspect: molecular function
Evidence codes: IEA electronic annotation; ISS sequence or structural similarity

Genes annotated directly (2):
- PANX1 (pannexin 1): enables, IEA
- RHAG (Rh associated glycoprotein): enables, IEA; ISS

Further genes annotated to more specific terms (14):
- KCNK1
- KCNK10
- KCNK12
- KCNK13
- KCNK15
- KCNK16
- KCNK17
- KCNK18
- KCNK3
- KCNK4
- KCNK5
- KCNK6
- KCNK7
- KCNK9

GO term: leak channel activity
Enables the transport of a solute across a membrane via a narrow pore channel that is open even in an unstimulated or 'resting' state.
Identifier: GO:0022840
Parent terms: is a narrow pore channel activity
Child terms with annotated genes: potassium ion leak channel activity (14)
